cellular response to glucose starvation
Candida dubliniensis CD36, Gene Ontology annotations

Any process that results in a change in state or activity of a cell (in terms of movement, secretion, enzyme production, gene expression, etc.) as a result of deprivation of glucose.

Identifier: GO:0042149
Parent terms: is a cellular response to starvation
Aspect: biological process
Evidence codes: IEA electronic annotation

Genes annotated directly (3):
- BCY1 (cAMP-dependent protein kinase regulatory subunit): acts upstream of or within, IEA
- FBP1 (fructose 1,6-bisphosphate 1-phosphatase): acts upstream of or within, IEA
- SDS24 (Sds24p): acts upstream of or within, IEA
